Gene list: GOBP_RIBOSOMAL_SMALL_SUBUNIT_EXPORT_FROM_NUCLEUS
Species: Homo sapiens
Database: MSigDB 2026.2.Hs, GO biological process
Description: ribosomal small subunit export from nucleus
Exact source: GO:0000056

Members (9):
- BUD23 (BUD23 rRNA methyltransferase and ribosome maturation factor)
- LTV1 (LTV1 ribosome biogenesis factor)
- NOP9 (NOP9 nucleolar protein)
- NPM1 (nucleophosmin 1)
- NUP88 (nucleoporin 88)
- RAN (RAN, member RAS oncogene family)
- RIOK2 (RIO kinase 2)
- RPS15 (ribosomal protein S15)
- XPO1 (exportin 1)
